microRNA set: Apof
Species: Mus musculus
Database: miEAA, miRTarBase mature

microRNAs (1):
- mmu-miR-3572-3p
